Organism: Homo sapiens
Source: Enrichr library DisGeNET
Set type: genes associated with a disease
Resource: https://www.disgenet.org

Genes (65):
NME1, HESX1, COLEC11, COLEC10, EFNB1, FGF2, MASP1, IFT88, CLPTM1L, HTC2, ADAMTS20, TGFB3, LHX3, BMP4, CDH1, IRF6, POU1F1, TGFB1, TGFA, NECTIN4, B3GLCT, DLX4, PRSS35, IKBKG, DCN,
PAX3, MTR, FGFR1, DLG1, PHF8, SNAP91, MMP3, WNT9B, MMP13, KLF4, SF3B2, LHX4, CHD7, ACTB, RPE65, NAA10, TGFBR2, PROP1, WNT3, UVRAG, ACSS2, MYH9, KLF17, SUMO1, CDH2,
MIR494, POMT1, TGFBR1, SPP1, PTCH1, TIMP2, NECTIN1, ARHGAP29, WNT4, CKAP4, BCOR, TP63, MSX1, TERT, GABRB3

Gene set: Cleft palate with cleft lip
